Organism: Homo sapiens
Source: Harmonizome dataset HMDB Metabolites of Enzymes
Set type: metabolite
Association: protein-metabolite associations by manual literature curation
Measurement: association by literature curation

Genes (10):
PRKCA, PTDSS1, DGKD, PISD, SMPD4, PTDSS2, DGKG, SMPD3, SCARB1, ATP8A1

Gene set: Phosphatidylserine
Link: http://www.hmdb.ca/metabolites/HMDB14291
